Signature: Breast_Rodningen08_61genes
Species: Homo sapiens
Database: GeneSigDB
Description: Supplementary data  Table 2. List of genes differentially expressed (>2-fold) between low riskpatients and high risk-patients after a fractionated scheme. Fold change describes expression level in high risk-patients relative to expression level in low ris  Clone ID 785744 maps to two different Unigene clusters 
Tissue: Breast
Study organism: Human
Platform: Custom cDNA Array
Source paper: PMID 17963910, SuppTable21

Genes (55):
ALPI, ANKH, ARID5B, BUB1, C1S, CCN5, CCND2, CDC6, CDON, COTL1, CRYAB, CXCL12, CXCL8, DCBLD2, DEGS1, ENPP1, EPB41L1, F10, FABP3, FAT4, FBLN2, FHL1, GSTA3, GSTM5, HMGN4,
IGFBP5, KRR1, LAMA2, LRIG3, LUM, MAD2L1, MAFB, MFAP4, MT1F, MT1G, MT1H, MT1M, MT1X, MXRA5, NET1, NF1, NPTX1, PLAGL1, PLCD1, PLPP3, PPP1R1A, RPL36, SLC1A3, SOD2, SOD3,
SPRY4, STEAP2, SWAP70, TMSB10, UBE2C
